# CHEMBL373798

Organism: Homo sapiens
Source: DSigDB
Evidence: kinase inhibitor profiling, Roche panel

Targets (6):
- KDR (kinase insert domain receptor): Ki 5.01187 nM
- FLT4 (fms related receptor tyrosine kinase 4): Ki 0.794328 nM
- KIT (KIT proto-oncogene, receptor tyrosine kinase): Ki 0.251189 nM
- CSF1R (colony stimulating factor 1 receptor): Ki 0.630957 nM
- FLT1 (fms related receptor tyrosine kinase 1): Ki 0.158489 nM
- FLT3 (fms related receptor tyrosine kinase 3): Ki 0.158489 nM
